GO term: regulation of G2/M transition of mitotic cell cycle
Species: Rattus norvegicus
Database: Gene Ontology annotations
Description: Any signaling pathway that modulates the activity of a cell cycle cyclin-dependent protein kinase to modulate the switch from G2 phase to M phase of the mitotic cell cycle.
Identifier: GO:0010389
Synonyms: regulation of mitotic entry
Parent terms: is a regulation of mitotic cell cycle phase transition; is a regulation of cell cycle G2/M phase transition
Regulates: regulates G2/M transition of mitotic cell cycle
Child terms with annotated genes: positive regulation of G2/M transition of mitotic cell cycle (27); negative regulation of G2/M transition of mitotic cell cycle (72)
Aspect: biological process
Evidence codes: IBA biological aspect of ancestor; IEA electronic annotation; IMP mutant phenotype; ISO sequence orthology; ISS sequence or structural similarity

Genes annotated directly (5):
- Cdkn1a (cyclin-dependent kinase inhibitor 1A): involved in, ISO
- Cenpf (centromere protein F): involved in, IBA; IEA; ISO
- Kif14 (kinesin family member 14): involved in, IEA; ISO
- Mark3 (microtubule affinity regulating kinase 3): involved in, ISS; ISO
- Prkcq (protein kinase C, theta): involved in, IMP PMID:9353339

Genes annotated directly: acts upstream of or within, ISO (5):
- Ctc1 (CST telomere replication complex component 1)
- Hacd1 (3-hydroxyacyl-CoA dehydratase 1)
- Kcnh5 (potassium voltage-gated channel subfamily H member 5)
- Pkia (cAMP-dependent protein kinase inhibitor alpha)
- Rnaseh2b (ribonuclease H2, subunit B)

Further genes annotated to more specific terms (96):
- Zfp830 (zinc finger protein 830)
- Fhl1 (four and a half LIM domains 1)
- Gtpbp4 (GTP binding protein 4)
- Sin3a (SIN3 transcription regulator family member A)
- Ier3 (immediate early response 3)
- Pkmyt1 (protein kinase, membrane associated tyrosine/threonine 1)
- Mir19b1 (microRNA 19b-1)
- Hspa2 (heat shock protein family A (Hsp70) member 2)
- Foxo4 (forkhead box O4)
- Wee1 (WEE1 G2 checkpoint kinase)
- Vps4a (vacuolar protein sorting 4 homolog A)
- Ccnd1 (cyclin D1)
- Wnt10b (Wnt family member 10B)
- Stox1 (storkhead box 1)
- Camk2d (calcium/calmodulin-dependent protein kinase II delta)
- Rcc2 (regulator of chromosome condensation 2)
- Zfyve19 (zinc finger FYVE-type containing 19)
- Mir19b2 (microRNA 19b-2)
- Donson (DNA replication fork stabilization factor DONSON)
- Brcc3 (BRCA1/BRCA2-containing complex subunit 3)
- Brca1 (BRCA1, DNA repair associated)
- Mbd4 (methyl-CpG binding domain 4 DNA glycosylase)
- Trim39 (tripartite motif-containing 39)
- Miip (migration and invasion inhibitory protein)
- Etaa1 (ETAA1 activator of ATR kinase)
- Gpr132 (G protein-coupled receptor 132)
- Cdk1 (cyclin-dependent kinase 1)
- Cdc7 (cell division cycle 7)
- Ccng1 (cyclin G1)
- Chmp4c (charged multivesicular body protein 4C)
- Ccnb1 (cyclin B1)
- Rad21 (RAD21 cohesin complex component)
- Brsk1 (BR serine/threonine kinase 1)
- Nae1 (NEDD8 activating enzyme E1 subunit 1)
- Taok3 (TAO kinase 3)
- LOC134486336 (ewing's tumor-associated antigen 1 homolog)
- Brsk2 (BR serine/threonine kinase 2)
- C1h10orf90 (similar to human chromosome 10 open reading frame 90)
- Brcc3dc (BRCA1/BRCA2-containing complex, subunit 3, domain containing)
- Cdk4 (cyclin-dependent kinase 4)
- Hus1 (HUS1 checkpoint clamp component)
- Dtl (denticleless E3 ubiquitin protein ligase adapter)
- App (amyloid beta precursor protein)
- Rad51c (RAD51 paralog C)
- Rad51b (RAD51 paralog B)
- Abraxas1 (abraxas 1, BRCA1 A complex subunit)
- Atm (ATM serine/threonine kinase)
- Rad17 (RAD17 checkpoint clamp loader component)
- Rint1 (RAD50 interactor 1)
- Blm (BLM RecQ like helicase)
- Nabp2 (nucleic acid binding protein 2)
- Nbn (nibrin)
- Rrm1 (ribonucleotide reductase catalytic subunit M1)
- Pim1 (Pim-1 proto-oncogene, serine/threonine kinase)
- Nop53 (NOP53 ribosome biogenesis factor)
- Stk35 (serine/threonine kinase 35)
- Cdk5rap3 (CDK5 regulatory subunit associated protein 3)
- Mbtps1 (membrane-bound transcription factor peptidase, site 1)
- Hexim2 (HEXIM P-TEFb complex subunit 2)
- Taok1 (TAO kinase 1)
- Ticrr (TOPBP1-interacting checkpoint and replication regulator)
- Pinx1 (PIN2/TERF1 interacting, telomerase inhibitor 1)
- Fbxo5 (F-box protein 5)
- Inip (INTS3 and NABP interacting protein)
- Foxn3 (forkhead box N3)
- Mbtps2 (membrane-bound transcription factor peptidase, site 2)
- Vps4b (vacuolar protein sorting 4 homolog B)
- Atr (ATR checkpoint kinase)
- Plk1 (polo-like kinase 1)
- Clspn (claspin)
- Fzr1 (fizzy and cell division cycle 20 related 1)
- Mrnip (MRN complex interacting protein)
- Creb3l1 (cAMP responsive element binding protein 3-like 1)
- Mre11 (MRE11 double strand break repair nuclease)
- Mta3 (metastasis associated 1 family, member 3)
- Pbx1 (PBX homeobox 1)
- Cdc14b (cell division cycle 14B)
- Uimc1 (ubiquitin interaction motif containing 1)
- Cdc25b (cell division cycle 25B)
- Ints3 (integrator complex subunit 3)
- Rrm2b (ribonucleotide reductase regulatory TP53 inducible subunit M2B)
- Aurkb (aurora kinase B)
- Brd4 (bromodomain containing 4)
- Pdik1l (PDLIM1 interacting kinase 1 like)
- Cdc25a (cell division cycle 25A)
- Pabir1 (PP2A Aalpha (PPP2R1A) and B55A (PPP2R2A) interacting phosphatase regulator 1)
- Babam1 (BRISC and BRCA1 A complex member 1)
- Chek1 (checkpoint kinase 1)
- Taok2 (TAO kinase 2)
- Nabp1 (nucleic acid binding protein 1)
- Smarcd3 (SWI/SNF related BAF chromatin remodeling complex subunit D3)
- Syf2 (SYF2 pre-mRNA-splicing factor)
- Rab11a (RAB11a, member RAS oncogene family)
- Babam2 (BRISC and BRCA1 A complex member 2)
- Chfr (checkpoint with forkhead and ring finger domains)
- Mir195 (microRNA 195)
